REV 5901
Homo sapiens, Probes & Drugs

Targets (22):
- PTGS1 (prostaglandin-endoperoxide synthase 1): biochemical pActivity 5.28
- RORC (RAR related orphan receptor C): biochemical pActivity 4.45
- KMT2A (lysine methyltransferase 2A): biochemical pActivity 4.7
- PMP22 (peripheral myelin protein 22): biochemical pActivity 4.12
- BLM (BLM RecQ like helicase): biochemical pActivity 4.45
- NPSR1 (neuropeptide S receptor 1): biochemical pActivity 4.9
- MTOR (mechanistic target of rapamycin kinase): cellular pActivity 4.58
- LMNA (lamin A/C): biochemical pActivity 4.85
- CYSLTR1 (cysteinyl leukotriene receptor 1): biochemical pActivity 5.96; cellular pActivity 5.96
- CYSLTR2 (cysteinyl leukotriene receptor 2): biochemical pActivity 6.22
- FTL (ferritin light chain): biochemical pActivity 4.88
- PTGS2 (prostaglandin-endoperoxide synthase 2): biochemical pActivity 5.28
- HPGD (15-hydroxyprostaglandin dehydrogenase): biochemical pActivity 4.85
- GMNN (geminin DNA replication inhibitor): biochemical pActivity 4.7
- NFO: biochemical pActivity 4.9
- MEN1 (menin 1): biochemical pActivity 4.7
- ALOX5 (arachidonate 5-lipoxygenase): biochemical pActivity 6.02
- ALDH1A1 (aldehyde dehydrogenase 1 family member A1): biochemical pActivity 4.4
- FFP: biochemical pActivity 4.3
- GPBAR1 (G protein-coupled bile acid receptor 1): cellular pActivity 5.6
- MAPK1 (mitogen-activated protein kinase 1): biochemical pActivity 4.4
- RECQL (RecQ like helicase): biochemical pActivity 4.55
